Disease: renal hypomagnesemia 3
Species: Mus musculus
Database: Alliance of Genome Resources disease annotations
Description: A hypomagnesemia characterized by autosomal recessive inheritance of excessive urinary Ca(2+) and Mg(2+) excretion that has material basis in homozygous or compound heterozygous mutation in the CLDN16 gene on chromosome 3q28.
Identifier: DOID:0060880
Synonyms: CLDN16-RELATED CONDITION; familial primary hypomagnesemia with hypercalciuria and nephrocalcinosis without severe ocular involvement; FHHNC without severe ocular involvement; HOMG3; primary hypomagnesemia due to defect in renal tubular transport of magnesium; renal hypomagnesemia type 3
Parent terms: is a primary hypomagnesemia
Evidence codes: IEA electronic annotation; TAS traceable author statement

Associated genes (1):
- Cldn16 (claudin 16): implicated, TAS (Cldn16<tm1.1Dmu>) PMID:20147368; TAS (Tg(RNU6-RNAi:Cldn16)551Dago) PMID:17442678 | implicated via orthology, IEA based on CLDN16 (Hsa)
